# vesicle uncoating (GO:0072319)

Organism: Homo sapiens
Source: miEAA, GO Annotations indirect mature

microRNAs (47):
- hsa-miR-3167
- hsa-miR-4668-3p
- hsa-miR-2278
- hsa-miR-6077
- hsa-miR-497-5p
- hsa-miR-324-3p
- hsa-miR-876-5p
- hsa-miR-1260b
- hsa-miR-7157-5p
- hsa-miR-4714-3p
- hsa-miR-1260a
- hsa-miR-4476
- hsa-miR-6789-5p
- hsa-miR-15b-5p
- hsa-miR-4278
- hsa-miR-15a-5p
- hsa-miR-3189-5p
- hsa-miR-615-3p
- hsa-miR-103a-3p
- hsa-miR-4519
- hsa-miR-2909
- hsa-miR-6499-3p
- hsa-miR-1224-3p
- hsa-miR-4758-3p
- hsa-miR-6783-5p
- hsa-miR-7-5p
- hsa-miR-5699-5p
- hsa-miR-16-5p
- hsa-miR-6824-5p
- hsa-miR-6733-3p
- hsa-miR-4310
- hsa-miR-532-3p
- hsa-miR-4768-3p
- hsa-miR-32-3p
- hsa-miR-6509-3p
- hsa-miR-6876-5p
- hsa-miR-8065
- hsa-miR-181a-2-3p
- hsa-miR-424-5p
- hsa-miR-665
- hsa-miR-455-3p
- hsa-miR-6838-5p
- hsa-miR-766-5p
- hsa-miR-107
- hsa-miR-4775
- hsa-miR-195-5p
- hsa-miR-1290
